GO term: CAT tailing
Species: Rattus norvegicus
Database: Gene Ontology annotations
Description: The C-terminal elongation of 60S-anchored stalled nascent polypeptide chains with untemplated alanine and threonine tails (CAT tails). CAT tails participate in the recognition of stalled nascent chains by the ribosome quality control system.
Identifier: GO:0140708
Parent terms: is a cytoplasmic translational elongation; part of rescue of stalled cytosolic ribosome; part of ribosome-associated ubiquitin-dependent protein catabolic process
Aspect: biological process
Evidence codes: IEA electronic annotation; ISO sequence orthology

Genes annotated directly (2):
- Nemf (nuclear export mediator factor): involved in, IEA; ISO
- AABR07064719.2: involved in, IEA
